regulation of modification of postsynaptic structure (GO:0099159)
Mus musculus, miEAA, GO Annotations indirect mature

microRNAs (35):
- mmu-miR-223-3p
- mmu-miR-133a-3p
- mmu-miR-709
- mmu-miR-149-5p
- mmu-miR-541-5p
- mmu-miR-1192
- mmu-miR-17-5p
- mmu-miR-344-3p
- mmu-miR-9-5p
- mmu-miR-340-5p
- mmu-miR-1a-3p
- mmu-miR-137-3p
- mmu-miR-20a-5p
- mmu-miR-124-3p
- mmu-miR-466o-3p
- mmu-miR-128-3p
- mmu-miR-155-5p
- mmu-miR-362-3p
- mmu-miR-758-3p
- mmu-miR-669f-3p
- mmu-miR-495-3p
- mmu-miR-329-3p
- mmu-miR-669c-3p
- mmu-miR-103-3p
- mmu-miR-15a-5p
- mmu-miR-466m-3p
- mmu-miR-466q
- mmu-miR-301b-3p
- mmu-miR-31-5p
- mmu-miR-24-3p
- mmu-miR-330-5p
- mmu-miR-34b-5p
- mmu-miR-467f
- mmu-miR-466f-3p
- mmu-miR-205-5p
